# ASIC4-AS1

Organism: Homo sapiens
Source: Enrichr library lncHUB lncRNA Co-Expression
Set type: genes whose expression correlates most with the named gene across public RNA-seq samples
Resource: https://amp.pharm.mssm.edu/lnchub/

Genes (100):
ACTL6B, ADAM22, ADGRB3, APC2, ASIC1, ASIC4, ATAT1, ATCAY, BCAN, BEST3, CACNG2, CADM2, CDH10, CDH20, CLASP2, CMTM5, CSPG5, DISP3, DLL3, DNER, DRP2, DSCAM, DSCAML1, ELFN2, FAM110B,
FAM181B, FXYD6, GALNT13, GDAP1L1, GPR162, GPR173, GRIA3, GRIA4, GRIK2, GRIK4, KLRC3, LHFPL3, LHFPL4, LRRTM2, LRRTM3, MAP2, MEGF11, MTSS2, MYT1, NCAM1, NLGN2, NLGN3, NRXN2, OLIG1, OLIG2,
PCDHGA1, PCDHGA10, PCDHGA11, PCDHGA12, PCDHGA2, PCDHGA3, PCDHGA4, PCDHGA5, PCDHGA6, PCDHGA7, PCDHGA8, PCDHGA9, PCDHGB1, PCDHGB2, PCDHGB3, PCDHGB4, PCDHGB5, PCDHGB6, PCDHGB7, PCDHGC3, PCDHGC4, PCDHGC5, PDZD4, PHYHIPL, PID1,
PLPPR1, RAP2A, RFTN2, RND2, RNF112, RTP5, SCD5, SCN3A, SEZ6L, SHD, SHISA7, SLAIN1, SMIM18, SMIM45, SMOC1, SNTG1, SOX8, TCF12, THRA, TNK2, TNR, TRIM9, UNC79, ZCCHC24, ZDHHC22
